# 2-hydroxyadipic aciduria

Organism: Homo sapiens
Source: Human Phenotype Ontology gene annotations

The concentration of 2-hydroxyadipic acid in the urine, normalized for urine concentration, is above the upper limit of normal.

Genes with this phenotype in their diseases (1):
- DHTKD1 (dehydrogenase E1 and transketolase domain containing 1): 2-aminoadipic 2-oxoadipic aciduria (OMIM:204750, 2/2); 2-aminoadipic 2-oxoadipic aciduria (ORPHA:79154, frequent)

Identifier: HP:0034465
Synonyms: 2-hydroxyadipic acid high in urine
Parent terms: is a Elevated urinary dicarboxylic acid level
